Mouth Abnormalities
Homo sapiens, Enrichr library PhenGenI Association 2021

Set type: genes mapped to variants associated with a trait
Resource: https://www.ncbi.nlm.nih.gov/gap/phegeni

Genes (24):
- ABCA4 (ATP binding cassette subfamily A member 4)
- CYRIA (CYFIP related Rac1 interactor A)
- DCAF4L2 (DDB1 and CUL4 associated factor 4 like 2)
- FOXE1 (forkhead box E1)
- GOSR2 (golgi SNAP receptor complex member 2)
- HSPE1P1 (heat shock protein family E (Hsp10) member 1 pseudogene 1)
- IRF6 (interferon regulatory factor 6)
- LINC00824 (long independently transcribed non-coding RNA 824)
- LINC00977 (long independently transcribed non-coding RNA 977)
- LINC01080 (long independently transcribed non-coding RNA 1080)
- MAFB (MAF bZIP transcription factor B)
- MYCN (MYCN proto-oncogene, bHLH transcription factor)
- NR6A1 (nuclear receptor subfamily 6 group A member 1)
- NRG1 (neuregulin 1)
- NTN1 (netrin 1)
- PAX7 (paired box 7)
- RPL21P62 (ribosomal protein L21 pseudogene 62)
- SHTN1 (shootin 1)
- SOX5P1 (SOX5 pseudogene 1)
- SPRY2 (sprouty RTK signaling antagonist 2)
- TFAP2A (transcription factor AP-2 alpha)
- TP63 (tumor protein p63)
- TRMO (tRNA methyltransferase O)
- UTP25 (UTP25 small subunit processome component)
